Organism: Mus musculus
Source: Mouse Genome Informatics, Mammalian Phenotype annotations of single-gene genotypes

Genes whose perturbation gives this phenotype (2):
- Kl (klotho): Kl<ecalc1>/Kl<ecalc1> PMID:25860694
- Msx1 (msh homeobox 1): Msx1<tm1Rilm>/Msx1<tm1Rilm> PMID:7914451

Phenotype: short malleus
reduced length of the largest of the three auditory ossicles, which resembles a club or hammer
Identifier: MP:0008373
Synonyms: decreased malleus length
Parent terms: is a small malleus
